NONMMUG039545
Mus musculus, miEAA, NPInter mature

microRNAs (5):
mmu-miR-324-5p, mmu-miR-338-3p, mmu-miR-362-5p, mmu-miR-497a-5p, mmu-miR-500-3p
